# regulation of mitotic cell cycle phase transition (GO:1901990)

Organism: Caenorhabditis elegans
Source: WormEnrichr library GO Biological Process AutoRIF Predicted zscore
Set type: genes predicted for the term from their co-expression with genes already linked to it

Genes (200):
sumv-1, plk-2, sup-17, gld-1, gfat-2, kin-4, vit-6, cey-3, F31F6.3, sqv-2, inpp-4B, C14B1.7, duo-1, nemp-1, npp-9, wago-4, memi-1, cpg-2, egg-3, cdc-48.1, oops-1, lin-36, R10E4.11, rme-2, F55A11.7,
cpg-1, F43D2.2, ZK637.6, gld-4, mrp-4, sqv-5, T01C3.3, gldi-5, lat-1, zwl-1, F31F6.1, pqn-20, tpxl-1, ztf-20, maco-1, egg-1, plk-3, puf-5, cbd-1, T26A8.4, F31F6.2, zyg-9, cye-1, pod-1, gsox-1,
ifet-1, him-6, lotr-1, mrp-7, W04A8.6, C27D9.1, mip-2, cpar-1, C50E3.5, F13B12.6, xpf-1, wee-1.3, K04C1.5, sqv-1, W06B4.1, gla-3, hpo-40, elli-1, cgh-1, tcc-1, dgtr-1, vbh-1, pygl-1, max-2, Y59A8B.21,
cyp-31A2, glp-1, T19B4.5, wago-1, spe-39, nefr-1, T10C6.7, scav-2, wdr-5.3, Y75B12B.1, efa-6, dagl-2, puf-3, memi-2, acs-13, cul-3, K11H3.8, cyld-1, parp-1, R04D3.3, Y48G1BL.5, nos-1, F54D11.3, D1044.6, rskn-1,
mex-1, T23H2.3, F20G4.2, usp-48, ubxn-6, R10H10.7, hrpk-1, apx-1, gfat-1, Y41D4B.4, lin-41, cdt-2, T07C4.3, sel-5, puf-10, chs-1, gyg-2, Y56A3A.16, perm-1, puf-11, acs-4, egg-6, dna-2, C01F1.6, F33E11.3,
rcor-1, F56C9.6, Y53C12A.11, K09D9.12, pipp-4P, egg-2, glh-2, msh-6, cpb-1, hcp-1, F53F8.5, ntl-2.2, M106.2, rbm-26, usp-4, cey-2, ubxn-3, larp-5, vit-4, npp-7, daz-1, gln-5, cept-2, T24D1.3, K12D12.5,
cpb-3, F54E12.2, ect-2, mex-5, rnp-8, let-711, Y65A5A.2, C50B6.3, pup-2, car-1, tbc-20, oma-2, mre-11, kca-1, par-3, maph-1.2, F41H10.3, dro-1, gls-1, cyp-31A5, Y57A10A.31, pqn-59, K11H3.4, cpg-3, hrde-1,
ptc-1, C06A1.4, mask-1, ima-2, ife-3, memi-3, slmp-1, npp-14, sep-1, H05L14.2, F56C9.10, clk-2, cyp-31A3, chin-1, egg-4, klp-19, xnd-1, bath-40, ced-3, nos-3, gtbp-1, pdzd-8, acly-2, puf-8, rga-3
